Organism: Rattus norvegicus
Source: Alliance of Genome Resources disease annotations
Evidence codes: IEA electronic annotation

Associated genes (1):
- Pnkp (polynucleotide kinase 3'-phosphatase): implicated via orthology, IEA based on PNKP (Hsa)

Disease: Charcot-Marie-Tooth disease type 2B2
A Charcot-Marie-Tooth disease type 2 that has material basis in homozygous mutation in the MED25 gene.
Identifier: DOID:0110179
Synonyms: ARCMT2B; AR-CMT2B2; Autosomal recessive axonal CMT4C3; Charcot-Marie-Tooth disease, axonal, autosomal recessive, B2; CHARCOT-MARIE-TOOTH DISEASE, AXONAL, AUTOSOMAL RECESSIVE, TYPE 2B2; Charcot-Marie-Tooth Disease, Axonal, Autosomal Recessive, Type B2
Parent terms: is a Charcot-Marie-Tooth disease type 2; is a autosomal recessive disease
